Organism: Homo sapiens
Source: Enrichr library Cancer Cell Line Encyclopedia
Set type: genes highly expressed in a cancer cell line relative to other lines
Resource: https://portals.broadinstitute.org/ccle/home

Genes (432):
LOC401588, DSCAM, FGF14, IGSF21, SFTA3, FSD1L, TCERG1L, MDH1B, LOC100507563, ESPN, TMEM242, LINC00574, DLX3, IFT81, HTATSF1, GADD45G, ZMIZ2, DNAJB7, RPAIN, ATCAY, RHBDL3, ADGRB3, MAP6, MARCHF1, LMLN,
RIMS3, MSH4, ZNF345, RNF183, CEP162, FSIP2, EFCAB12, RAB39B, TRPA1, FAM218A, CUX2, NOL4, LAMA2, MUC15, PLA2G3, TMEM67, DLX6, EMILIN3, GNAZ, MSI1, LOC100506068, MAST1, ZNF80, MAGEE2, TEKT2,
LOC400654, CDH12, ZNF396, LHFPL3, DGKB, TULP4, THYN1, PVALB, TAFA1, CCDC177, ARHGEF7, KLF3-AS1, STK33, LOC100129794, RFPL3S, ZNF766, SPX, AHI1-DT, LOC728024, PACRG, MACO1, CPNE4, B3GAT1, CCDC8, GGT6,
LOC100506046, AK7, NSG2, CCDC14, GBA3, LOC100287015, SEPTIN3, PRDM10-DT, SPMIP6, GDF9, AKAP5, CAMSAP1, COL2A1, LOC646903, LOC100131354, TAGLN3, CCDC181, TRAF3IP2-AS1, PABPC4L, TMEM207, LOC100288198, FGF9, FBLL1, ZMAT1, STXBP5L,
ZNF491, NECAB1, NUCKS1, RADIL, LOC100287765, DNAI4, FRS3, FRAS1, XKR6, DBH-AS1, LOC100128288, ST8SIA3, NACAD, FAM184A, ZNF536, HNRNPR, MCF2L, ADAMTS18, KRT40, HFM1, ZNF334, C9orf72, CCDC171, LOC100507605, FBN3,
FBXO45, ZNF547, FMR1, LOC100130705, INSM1, C6orf118, PEX5L, LOC100507353, USP51, CFAP210, PCSK1, IGSF9, ZNF653, CCDC39, ZNF660, KCNJ6, C22orf46P, SAMD15, SLCO6A1, LOC338651, PCDHA3, EMSY, ISL1, SCN3A, RSPH3,
DNAL1, SLC12A5, SNCAIP, CAHM, SBK1, SCN3B, LOC728052, ZSWIM7, VWDE, RPL32P3, LOC100652972, IFT122, KCNMB2, MGC13053, GAD2, KRABD2, ST18, KRTAP3-2, AAGAB, NKAIN2, LOC400891, PAXBP1-AS1, SLC35F4, LOC100506798, PKHD1L1,
SCN1A, AHI1, LY6H, LOC401022, SORCS3, RMST, KCNT2, CFAP91, TMEM151B, MSANTD2, ALG9, TCEAL2, ZNF594, LOH12CR2, ZBBX, CELF5, PGAM2, ZNF252P-AS1, LOC100303728, ASB16-AS1, TENT5D, DOK6, LOC100507440, SIAH1, RAB11A,
RALGPS1, RBM11, LRRC75A, DCLK1, CCP110, ATP2B3, HEATR4, ACTL6B, KRTAP3-3, CLSPN, LOC100507462, ENHO, KRTAP17-1, CRISP2, DCHS1, LYSMD4, GPR137C, DLX5, DNAH2, GRP, CRYBA2, CAMK2N2, LOC100506312, SPAG6, CETN2,
SPICE1, CEP131, FGF12, SVBP, DNAH7, LRP2BP, NYAP2, SOX1, TMEFF2, LOC100131434, PLEKHG4B, LCA5, ABLIM2, DIRAS2, BRS3, DNAJC28, LOC730098, KIAA0753, ASCL1, HACE1, MIR7-3HG, PABPC5, LOC285084, IQCN, LINGO2,
KALRN, LOC100652860, PCDHA9, CCDC30, SCN4B, BARX1, LOC283481, EFHC1, CFAP43, LOC100507283, RPS6KA6, C20orf96, LOC100130856, TARDBP, BLZF1, GTF2H5, ARMC8, LOC100506012, TECTA, ELAVL3, CCDC148, MECP2, LOC100505533, LOC283731, ZNF709,
TIGD3, LRRC4C, IQUB, LOC388780, COLCA1, PLD5, MAGEC1, WNK3, MIAT, LOC100294362, STMN2, POU4F2, CCDC34, ZNF738, LOC100507332, ZNF417, LOC440173, MT3, TAFA5, DUSP28, KSR2, LOC100507218, BEST3, TBX5, SMIM8,
LOC100272217, LOC100506433, ZNF611, CDKAL1, UBE2U, MTMR9LP, ASGR1, FAM66C, MTCL3, RANBP17, EFCAB6, UNC79, HTR2C, CHD6, ODAD4, GNG8, TRPM8, CFAP69, MS4A8, KCNJ12, AMER3, ZDHHC15, AK9, FLJ22184, KCNH8,
CALCB, PDZD4, MAF, CDH22, LRRC36, YPEL1, MAGEL2, DZANK1, RIIAD1, LOC148709, SOX6, POLI, MICAL2, PCSK2, FXYD6, ZNF286A, HDAC2, RTP1, NRXN2, CELF4, EPHA10, FBXO15, DYNLT2, LOC100506379, TDRD5,
DNALI1, ILDR2, CRTAC1, ANO3, LOC401431, LRFN5, RIC3, LOC147670, GPM6A, USP37, GRM8, HOXD10, CBFA2T2, CD1D, CNTLN, RTN1, LOC100130428, SHD, EPHB1, ZNF287, RSPH9, ZNF713, C17orf100, LOC100506409, SOCS4,
KCNC1, LOC653739, PHIP, IFT70A, KRTAP1-3, LDHAL6B, KCND2, SLC5A12, MTURN, ST6GAL2, IQCH, KBTBD12, BHLHE22, SH3GL2, ZFP14, GNAO1, SRSF12, HOXD9, YBX2, ZSCAN23, DPP6, DCAF12L2, LINC00242, DNAI2, ZNF397,
LRRTM2, ICA1L, SCG3, MYNN, ZNF662, CBLN1, TMEM121B, CACNG2, ARHGAP39, ELAVL1, WDR17, ZXDC, LOC100507265, PCP4, SLC25A53, ZBTB8B, CCDC87, MORN5, SEMA6D, RMC1, DGKI, CNKSR2, KCNA6, NKX2-2, RNF168,
ADGRV1, LOC100190938, GSK3B, STMN1, AFDN, CHD5, MADD

Gene set: NCIH1105 LUNG
